Organism: Homo sapiens
Source: Harmonizome dataset HMDB Metabolites of Enzymes
Set type: metabolite
Association: protein-metabolite associations by manual literature curation
Measurement: association by literature curation

Genes (108):
AGK, AKAP13, ARAF, ARHGAP29, ARHGAP45, ARHGEF2, ARHGEF28, AWAT1, AWAT2, BRAF, CDC42BPA, CDC42BPB, CDC42BPG, CDIPT, CDS1, CDS2, CEL, CHPT1, CIT, DAGLA, DAGLB, DEF8, DGAT1, DGAT2, DGAT2L6,
DGKA, DGKB, DGKD, DGKE, DGKG, DGKH, DGKI, DGKK, DGKQ, GAL3ST1, GMIP, KSR1, KSR2, LIPC, LIPE, LIPF, LIPG, LPL, MOGAT1, MOGAT2, MOGAT3, MYO9B, PCYT1A, PGS1, PITPNM1,
PLCB1, PLCB2, PLCB3, PLCB4, PLCD1, PLCD3, PLCD4, PLCE1, PLCG1, PLCG2, PLCH1, PLCH2, PLCZ1, PLEKHM1, PLEKHM3, PLPP1, PLPP2, PLPP3, PNLIP, PNLIPRP1, PNLIPRP2, PNLIPRP3, PNPLA2, PNPLA3, PNPLA4,
PRKCA, PRKCB, PRKCD, PRKCE, PRKCG, PRKCH, PRKCI, PRKCQ, PRKCZ, PRKD1, PRKD2, PRKD3, RAF1, RAPGEF2, RASGRP1, RASGRP2, RASGRP4, RASSF1, ROCK1, ROCK2, SGMS1, SGMS2, SLC27A1, STAC3, TNS2,
TRPC3, TRPC6, TRPC7, UNC13A, UNC13B, UNC13C, VAV2, VAV3

Gene set: DG(18:0/0:0/18:3n3)
Link: http://www.hmdb.ca/metabolites/HMDB56056
